Compound: DDR1 inhibitor 7rh
Species: Homo sapiens
Database: Probes & Drugs

Targets (4):
- ABL1 (ABL proto-oncogene 1, non-receptor tyrosine kinase): biochemical pActivity 6.48
- DDR1 (discoidin domain receptor tyrosine kinase 1): inhibitor; biochemical pActivity 8.17
- DDR2 (discoidin domain receptor tyrosine kinase 2): inhibitor; biochemical pActivity 6.99
- BCR (BCR activator of RhoGEF and GTPase): biochemical pActivity 6.45
